GWASdb SNP-Disease Associations
Organism: Homo sapiens
Source: Harmonizome
SNP-disease association p-values curated from published GWAS

organ system benign neoplasm: TNRC6B, BET1L, KIF16B, SLC12A2, FGF12, CDKAL1
  A benign neoplasm that is classified by the organ system from which it is arising from. (Human Disease Ontology, DOID_0060085)
nutritional deficiency disease: TF, HFE, TMPRSS6
drug-induced mental disorder: AGBL1, CAMK1D
peripheral primitive neuroectodermal tumor: EGR2, CIROZ
  A bone cancer that has_material_basis in neural crest cells derived_from undeveloped, undifferentiated neuroectoderm. (Human Disease Ontology, DOID_3369)
inner ear disease: RELN, ZNF383, ZNF527, ZNF585A, CDYL2
placenta disease: ABO
  A uterine disease that is located_in the placenta. (Human Disease Ontology, DOID_780)
factor vii deficiency: F7
phacogenic glaucoma: CNTNAP2, COL11A1
chronic myeloid leukemia: CCDC170
  A myeloid leukemia that is characterized by over production of white blood cells. (Human Disease Ontology, DOID_8552)
uterine disease: ABO
  A female reproductive system disease that is located_in the uterus. (Human Disease Ontology, DOID_345)
thyroid malformation: PDE8B, MICOS10, PTPRT, NCKAP5
gastritis: TLR1, FAM114A1, TLR10, TLR6, FCGR2A
  A stomach disease that is an inflammation of the lining of the stomach. (Human Disease Ontology, DOID_4029)
retinal detachment: CERS2, SS18, LDB2
  OMIM mapping confirmed by DO. [SN]. (Human Disease Ontology, DOID_5327)
microcytic anemia: TF, HFE, TMPRSS6
  OMIM mapping confirmed by DO. [SN]. (Human Disease Ontology, DOID_11252)
bacterial gastritis: TLR1, FAM114A1, TLR10, TLR6, FCGR2A
  A gastritis that involves inflammation of the stomach lining caused by bacteria. The disease has_symptom abdominal pain, has_symptom indigestion, has_symptom ulcer formation, has_symptom abdominal bloating, has_symptom nausea and has_symptom vomiting. (Human Disease Ontology, DOID_4033)
small intestine neoplasm: KIF16B, SLC12A2, FGF12, CDKAL1
heart valve disease: LPA
  A heart disease involving one or more of the four valves of the heart (the aortic and mitral valves on the left and the pulmonary and tricuspid valves on the right). (Human Disease Ontology, DOID_4079)
bone development disease: BBS9
  A bone disease that results_in abnormal growth and development located_in bone or located_in cartilage. (Human Disease Ontology, DOID_0080006)
aortic valve disease: LPA
  Updating out dated UMLS CUI. (Human Disease Ontology, DOID_62)
chronic myeloproliferative disease: JAK2
  A myeloma that is characterized by a group of slow growing blood cancers in which large numbers of abnormal red blood cells, white blood cells, or platelets grow and spread in the bone marrow and the peripheral blood. (Human Disease Ontology, DOID_2226)
gastrointestinal system benign neoplasm: KIF16B, SLC12A2, FGF12, CDKAL1
  An organ system benign neoplasm located_in gastrointestinal tract organs. (Human Disease Ontology, DOID_0050624)
thyroid cancer: DIRC3, NRG1, FOXE1, CARD9, TMOD1
  An endocrine gland cancer located_in the thryoid gland located in the neck below the thyroid cartilage. (Human Disease Ontology, DOID_1781)
recurrent hypersomnia: NCKAP5, LOC285692, PTPA
  A sleep disorder that involves recurring bouts of excessive amounts of sleepiness. (Human Disease Ontology, DOID_8619)
essential tremor: SLC1A2
  A movement disorder that causes involuntary tremors, especially in the hands. It occurs alone without other neurological signs and symptoms. (Human Disease Ontology, DOID_4990)
iron deficiency anemia: TF, HFE, TMPRSS6
pulmonary emphysema: BICD1, ADARB2, TMEM72-AS1
selective igg deficiency disease: TNFRSF13B
sjogren's syndrome: GTF2I, STAT4, TNFAIP3
  A hypersensitivity reaction type II disease that involves attack of immune cells which destroy the exocrine glands that produce tears and saliva. (Human Disease Ontology, DOID_12894)
prolapse of female genital organ: ZFAT, COL18A1
parathyroid gland disease: ABO
  An endocrine system disease that is located_in the parathyroid gland. (Human Disease Ontology, DOID_11201)
